# hypoxanthine salvage

Organism: Saccharomyces cerevisiae S288C
Source: Gene Ontology annotations
Aspect: biological process
Evidence codes: IBA biological aspect of ancestor; IDA direct assay; IEA electronic annotation; IMP mutant phenotype

Any process that generates hypoxanthine, 6-hydroxy purine, from derivatives of it without de novo synthesis.

Genes annotated directly (1):
- AAH1 (adenine deaminase): involved in, IDA PMID:1577682; IMP PMID:1577682; IBA; IEA

Identifier: GO:0043103
Parent terms: is a purine nucleobase salvage; is a hypoxanthine biosynthetic process
